Nucleoli (subcellular location)
Homo sapiens, Human Protein Atlas

Genes (1116):
PHLDA1, C19orf67, C12orf43, KIF1C, SPOCD1, MED16, KIF2B, NPM3, RPS11, TWIST2, NOP16, HSD3B1, TNNT2, RAG1, RBIS, SDAD1, RBMY1B, ELOC, ZNF175, VSIG4, NOL8, FAM133A, PRIMA1, MNX1, PELI2,
PFKFB4, PARP2, HOXD9, NOC4L, LRRC23, NOM1, NGDN, SCML2, SNX29, NUB1, TAF1B, CPS1, TCF19, RPP25L, NOL6, ZNF507, SPATA17, ATXN1L, CAPS2, FAM193B, ZNF790, PECAM1, RNF125, POP1, ZNF622,
TYW1, BLCAP, SRSF5, PACSIN1, CAMLG, FAM171B, ANKRD30A, MIF4GD, ZNF860, TTC3, MRTO4, CDCA7L, ATP13A3, PRAG1, PODXL, RPL26, TBC1D1, FAM90A13, ZFP41, MAPKBP1, SREK1IP1, NT5C1B-RDH14, LHX8, ATG10, KLLN,
CYB561A3, KRT74, EXOSC5, MPHOSPH10, EPC1, CT45A7, GPRC5B, NPR1, FGF7, DGKQ, DDAH1, TNFAIP1, TRIM27, UCK1, FAM90A11, CT47A1, RPL18A, TRIM6-TRIM34, SH3TC1, CT45A6, CABLES2, RPL22L1, METTL5, SPG11, MED27,
GABRG3, GCKR, NOL12, GEMIN2, NAP1L3, MRPS31, ZCCHC9, MAP3K9, RIMS3, TMEM187, DIAPH2, TLK2, ELOA2, NAT10, DDX28, DOC2A, DRICH1, BATF3, CA13, SSX2B, RPS27L, FAM131C, AFG2B, CHD3, ZFAND2B,
FAM32A, RPS6KA3, KRCC1, VMP1, TTC27, LDB2, CHDH, SELENBP1, APOC3, ZNF587, TSR2, HJURP, NAA50, PGAM2, ANXA10, TECPR2, WDR12, PNO1, CCDC149, RASSF4, CCDC7, COQ5, BMS1, ZNF615, EMX1,
PIGO, PPIL3, PGRMC1, CCDC175, TGDS, KDM7A, HMGN4, PPID, FAM90A8, PRDM5, C2orf68, RPS6KA6, RRS1, PUS7L, POMT2, ZEB2, CEACAM19, UTP14A, ZNF80, PTCH2, GLCCI1, STXBP1, SENP3, GNAI1, DFFB,
RPP38, PTH1R, SLC6A13, SCAND3, ZNF397, KLHDC9, THUMPD3, MRPL40, TULP3, ZNF787, NFX1, SALL1, METTL25B, SMIM20, VASN, MED21, DNTTIP1, VSX1, CDV3, ZFX, UBLCP1, LIN28A, NCOA4, SERF2, RBMY1D,
ATXN3, ZMYM4, DDX31, SETD7, RSPH14, IRAK4, THTPA, PPP1R12A, MYBBP1A, ETV3, DDX55, DUSP1, TMA16, TTK, MYSM1, ZNF146, RPL8, VGLL3, PINX1, CMSS1, RBM28, TAOK2, PCDH1, ETV6, UTP3,
STK24, INO80B, PRRG2, CENPP, SMC2, NALCN, DHX33, ZNF275, WASL, SSX3, IQCF3, KCNC4, UPF3B, TTLL2, MRPS27, FAM90A5, STEAP3, KCTD6, DNAAF2, PNKP, MBD3L2, RPL3, SPC24, TERB2, FAM90A26,
FAM90A7, TSG101, PRDM1, TRIM34, KYAT3, BOP1, NUSAP1, MNDA, NARF, RDM1, EFCAB14, FAM229B, SNAPIN, ZNF417, CASP8AP2, RGS12, FAM90A23, TRA2A, BRD3OS, TCHHL1, FAM13A, LZTS1, CT47C1, XRN2, PNPLA3,
SSX2, DDX11, STON2, PTMS, PCDHGA2, NUCKS1, PYCARD, S100A2, FAU, REXO2, RAC1, TMA7B, CBY1, SUMO1, SPRY3, CHRM3, HMGXB3, GET3, HAUS7, MEAK7, XKR4, FOXM1, ADCY3, TMEM42, RPL29,
ZNF106, CRIP2, RPS17, TBPL1, MED12L, IMP3, BYSL, KRR1, DDX18, DNTTIP2, EBNA1BP2, DDX41, NCKAP5, TMEM35B, MBD3L2B, IFI27L2, PELI3, C9orf152, GSTO2, LRWD1, LRP10, NRG2, NONO, PELP1, UTP23,
RPL18, PDGFRL, NPM2, ATF6B, PRR29, ENSG00000288520, NOVA1, L3MBTL3, ZNF444, ZZZ3, ACSL3, KLHDC4, ABCB8, PNRC1, DDX53, MYCN, IER5, ARID5A, MS4A12, PVALB, RPF2, ZNF583, KCTD1, UTP18, VPS51,
TENM2, FPR1, BPGM, ZCCHC2, NT5C1B, ZCCHC7, AC008162.2, FAM90A15, KRI1, SNX30, USHBP1, GALNT17, NOL11, JADE3, TIFA, NOL10, HES7, DGAT1, ELL3, PTPN6, PBDC1, MTUS1, MYL3, SNX15, DOLK,
TMEM178B, ZNF571, ZNF428, KDM6A, ATF3, RHOJ, CD180, FYTTD1, TRAF6, UTP6, FBXO11, ENSA, IRX2, MYLK4, TENT4B, UBE2R2, HERPUD2, CRAMP1, RPAP2, LRCH1, LETMD1, DDX23, PAX9, RPL7A, DDX47,
FAM90A14, MTCL2, QTGAL, CT47A10, CLDND1, SLC1A3, PHF6, UTP15, CPD, HDHD3, HECTD1, ARPP21, LHFPL6, DDX56, CLDN2, PSTK, ZNF16, MMP24, ZNF404, SPTBN4, WASHC2A, SIX1, RPP30, PWP2, ZNF577,
WDR54, NOP14, THAP3, PAK1IP1, SKP2, ZNF121, C1D, CT47A12, XNDC1N, SSRP1, PDK3, ZBTB14, BRWD1, MAGED2, SRSF9, CT45A2, B3GNT5, POP5, CACHD1, TSPYL6, MOB1A, ZNF57, AZIN1, RPL13, NVL,
ERFL, AKTIP, NUP188, AXIN1, SIPA1, GPR137, RPL13A, TFF3, GADD45B, YAP1, NOAZFP, RARS1, ZNF878, AGPAT4, P2RX6, ZFP91, GRWD1, RPL19, REXO5, ZNF668, NIFK, NRIP1, DOHH, RBM43, AGBL2,
DDX27, RAD51AP2, ACOX1, ZNF865, ZNF276, LOC730098, OSMR, PLEK, PLPP4, TAF13, GIN1, NSUN5, PTTG2, KIAA1755, CKAP5, LYAR, COX10, RAB8A, SLC35F3, DTD1, C9orf85, CCDC148, NCAPD2, SOX15, ZNF77,
RGS9BP, TACSTD2, RNFT1, ZNF641, TMX1, LEUTX, DNAJA2, FKBP15, DDRGK1, RBMY1E, ZNF324B, TAF1D, SLC6A15, CLN6, RSL24D1, DEPDC7, LEKR1, TMEM151A, SETMAR, NUDT16, CHD2, SCN5A, CTSB, FAR2, INTS3,
CT45A9, RNF169, TSLIG3C, ZBTB43, E2F8, DDX50, POLE3, HMGB2, MXD3, TMEM108, RBM20, TNFRSF9, CHST1, HMGA2, NOP9, ZNF597, HOMEZ, ENSG00000260836, TCEA1, RPS27A, CT47A4, NOC2L, ACADVL, ENOPH1, PPP1R7,
IGF1R, PFKL, ZEB1, ZNF519, IFI16, SERTAD3, TRIM51G, UBXN8, ETV3L, RRP1B, FAM90A9, GTF3C1, RNF144B, FXYD1, IMP4, ARL14EP, CBS, SSX1, NKX2-3, FAM90A16, FAM90A17, MBD3L5, INKA2, SCAF11, ATF6,
RABGEF1, SNAPC3, TSEN15, ARL2, GMPR2, ZNF136, NKRF, HIRIP3, CT45A5, DNAAF5, PURG, CT47A6, CMAS, DDX51, NRXN1, AMDHD2, PYHIN1, FANCD2, GPATCH4, PIM1, C2CD4A, ESF1, RMP64, NPHP3, B3GNT4,
IFI35, C11orf68, PRR35, SHLD3, CDK5RAP3, HMGN2, BCAS3, SANBR, CT45A10, ALG14, RPS19BP1, JRK, PCID2, LBX1, RESF1, GPR37, DNAJB13, RBMY1F, DEDD, PRR19, PYM1, MAP2K5, HORMAD1, GTSF1L, KCNB2,
CCDC59, SGF29, MYRFL, DEGS2, C2orf81, ZC3H14, STAG3, ENSG00000264668, NIN, CSTB, CT47A7, SRPK2, STAG2, CIMAP1D, GALNT5, RPL7L1, SH2D7, SNRNP35, TMA7, ZNF71, RRP8, NAA10, POP4, RBMY1J, TBL3,
CT47A3, OLFM1, CHLSN, HS1BP3, RPL9, CRYL1, REXO4, ZNF300, XDH, MKS1, NBAS, RGS6, AIRIM, SLC67A2, MRPL51, TRIM51, ASB18, RNF215, BMI1, NOL7, POPDC3, CUL1, MOB1B, CHD7, TRMT10A,
LIAT1, GSKIP, CAMKMT, FAM204A, ZNF593, RHEBL1, SOSTDC1, DRGX, OSBPL3, DDX5, ZNF354A, ZNF554, USP42, SLC11A1, TSPYL1, FEN1, CT47A9, MPPED2, ENSG00000285749, LSM3, DYNC2I2, LURAP1L, XPO6, ZXDC, GCLC,
BUD23, GNL2, ZNF362, RELT, SLC7A10, USF3, BATF2, FEZ2, PDCD7, GTPBP4, EWSR1, BCKDHB, OTULINL, RRP1, IDH3G, LRP1, PIN4, HINT3, LRRN4, LIN28B, WDFY3, PES1, CPT2, NWD1, RBM19,
ZNF853, PHLDA2, HAP1, DPH6, ZNF461, CCNO, COMMD3-BMI1, RPL7, DPH5, FAM133B, TOP2A, SSX7, TRMT5, PPP1R3D, DLG3, M1AP, RBMX2, RPL10A, UTP14C, RBBP5, EEIG2, TMEM217, STX17, SYDE2, USP46,
UBE2T, CT47A8, SNX10, EXOSC9, SNORC, NOC3L, ZNF771, FAM90A22, PPM1E, TP53TG5, DMRT2, MAD2L1BP, RRP36, NDP, ERICH3, CT47B1, C15orf61, RRP7A, KIF18B, TRIM52, NSMAF, MAFB, NSD2, AKAP11, DDA1,
USP37, ZNF691, PPM1D, NUCLEOLIN, CT45A3, MBD3L3, ANG, PPM1B, PDHA2, CCDC24, PARP1, OARD1, MCEE, DUSP21, FOXI1, URB2, SUZ12, TSSK3, ABHD14B, NIP7, POP7, MACROD2, MYBPH, ANKRD30B, SF3B3,
TXK, EXOSC10, RPL5, ILF3, CT45A1, DMXL1, GLE1, SSX4, EDF1, GET4, RPS26, SLBP, SIRT2, GLI2, RBM34, ACOXL, FBXW10B, ZNF837, KAT6A, RPL26L1, TNPO2, RAD51, GNL3L, RPS25, DTX3,
ADTRP, ZNF596, CRELD1, RXRB, TAS2R5, NOP53, PPP1R1C, CERCAM, DOCK1, SMAD2, DPPA4, KAT6B, GPER1, CYB5D1, GAS2, PAFAH1B2, ABCC8, SLX9, DDX52, MIS18BP1, DOCK4, MAGEH1, PPDPF, GFPT1, ADAR,
NLK, MORN1, TICAM1, VEPH1, SURF2, SMG6, SPDEF, WDSUB1, SYCE3, DDX54, ABCF3, WEE1, ATXN1, PHTF1, TBCA, CCDC86, E2F5, ENSG00000284776, RRP12, ZNF678, PRMT6, UTP20, ZFY, PELI1, SAPCD2,
DCTN3, SS18L2, SRP14, EIPR1, SAMD15, TAPBP, AATF, NLE1, LRRC75A, PCTP, FAM90A10, CT47A2, KNOP1, GNAI3, NSA2, NOP2, CCDC171, RUSF1, EIF3L, CNBD2, CEP85, UBE2M, SLC30A3, FAM90A18, MOB2,
REV1, OSER1, PJA1, BRF2, ERF, SP5, ECEL1, UTY, NACC2, RIOX2, FAM90A20, PLOD2, PPIL1, RPS3A, CCNY, WDR46, ASXL1, STK33, EID3, LRRC40, PITX1, ZNF793, FTSJ3, CCDC87, EN2,
AMPD3, MAK, TCEAL9, UBFD1, UTP11, WASHC2C, FBXL2, NMD3, WDR74, DCUN1D5, MAPK13, TRIM60, CUTC, CT47A5, SMPDL3A, BAHCC1, MESP1, MXI1, RPL34, HMGB3, S100A13, ZNF696, ACTR2, ZNF692, EXOSC2,
CT45A8, FAM90A12, ZNF483, ADPRHL1, RBMY1A1, SUB1, SDHAF2, DCAF4L1, ZMYND8, COX7A2L, ZSCAN1, MTX2, WDR36, PCDHAC1, RTF2, EXOC3L2, SSX4B, ORC4, FAM90A19, ATP6V1G1, FAM90A3, RNF212B, GORAB, LDOC1, DTL,
CCDC137, DNMBP, SURF6, TUT4, PUM3, CHP2, TNFRSF11B, DLK2, DHX9, TNPO1, BMAL2, LLPH, GPR65, DDX10, LRRC10B, GZF1, CDK4, NTRK3, VWA5A, UBE2W, NUDT14, MYL5, RPS27, RGCC, ENSG00000285920,
FAM90A24, BNIP2, RNF115, UCHL5, GLI3, RPL27, RARA, DUX4, IPCEF1, ZMAT4, PKMYT1, FAM90A1, BTBD16, ZNF286A, ABCA12, DCAF13, ARPP19, SNAPC1, PFDN1, KLF6, FBXO36, RIN2, CAMTA1, TPCN2, H1-10,
SMKR1, DNAL4, MAP1S, MBIP, ARFIP2, PPIL6, QTRT2, SPATS2L, ELAVL1, NUFIP1, KIAA0319L, C1orf210, RPL4, UBE2I, HSD3B2, P3H1, ZNF800, ABTB1, C14orf39, CD1E, PTPRJ, HDDC2, MAK16, SELENOH, C19orf53,
MCM10, TNNI1, MDN1, DHRS3, OSGIN2, RPL22, NUDT8, B9D2, DIMT1, WDCP, TBL1X, FIRRM, MBD3L4, TYW1B, RPF1, SSX5, ZNF713, CDCA8, CIPC, TANK, KIF2A, UFD1, SMG7, RLF, ZNF627,
PIK3CB, APTX, P3H3, XIAP, C8orf34, AEN, UBR3, GRAMD2A, ATP8B2, RORA, USP36, MIX23, ZSCAN26, ADAMTS12, BCAR1, GYG2, HELZ, ARHGAP11A, CENPV, GPRIN3, ANAPC11, HTD2, NKIRAS2, OTUD7A, NOL9,
CD83, MPHOSPH6, WDR55, SPTY2D1, CT47A11, DNAJC21, PTTG1, BRIX1, ANKRD31, MXRA8, TRMT1L, WDR3, DDX24, PYDC2, ANKRD49, RMP24
